delta(3)-delta(2)-enoyl-CoA isomerase activity
Candida albicans SC5314, Gene Ontology annotations

Catalysis of the reactions: a (3Z)-enoyl-CoA = a 4-saturated (2E)-enoyl-CoA or a (3E)-enoyl-CoA = a 4-saturated (2E)-enoyl-CoA.

Identifier: GO:0004165
Synonyms: delta3-cis-delta2-trans-enoyl-CoA isomerase; delta3-delta2 enoyl-CoA isomerase activity
Parent terms: is a intramolecular oxidoreductase activity, transposing C=C bonds
Aspect: molecular function
Evidence codes: IBA biological aspect of ancestor

Genes annotated directly (2):
- CAALFM_CR08670CA (uncharacterized protein): enables, IBA
- ECI1 (dodecenoyl-CoA isomerase): enables, IBA
